nucleolar chromatin organization (GO:1990700)
Homo sapiens, miEAA, GO Annotations indirect mature

microRNAs (28):
- hsa-miR-4747-5p
- hsa-miR-2682-3p
- hsa-miR-765
- hsa-miR-4533
- hsa-miR-4271
- hsa-miR-5196-5p
- hsa-miR-744-5p
- hsa-miR-4725-3p
- hsa-miR-6891-5p
- hsa-miR-3173-3p
- hsa-miR-654-5p
- hsa-miR-3658
- hsa-miR-6876-5p
- hsa-miR-4476
- hsa-miR-541-3p
- hsa-miR-4504
- hsa-miR-615-3p
- hsa-miR-510-5p
- hsa-miR-6780b-5p
- hsa-miR-3664-3p
- hsa-miR-324-5p
- hsa-miR-6721-5p
- hsa-miR-873-5p
- hsa-miR-4779
- hsa-miR-6781-3p
- hsa-miR-6783-5p
- hsa-miR-1281
- hsa-miR-1286
